Organism: Mus musculus
Source: miEAA, GO Annotations indirect mature

microRNAs (2):
mmu-miR-15a-5p, mmu-miR-362-5p

microRNA set: regulation of SREBP signaling pathway (GO:2000638)
